# ZNF74 (zinc finger protein 74)

Organism: Homo sapiens
Source: ChEA3 tissue library, muscle
Content: genes co-expressed with the factor in samples of this tissue

Co-expressed genes (300):
PATZ1, KIF26A, GOLGA2P7, TRIM28, CBX2, TSEN54, HIC2, ZCCHC3, DIPK1B, XRCC1, SALL2, POLD1, WDR86, KMT5C, DHX30, QARS, PPP1R26, SMO, PTOV1, RNF44, SMARCA4, RALGDS, CPSF1, NELFA, KDM1A,
ZNF282, RHPN1, TGIF2, CEP131, RADIL, H1-10, SPSB4, PRRC2A, RPS6KA1, MEX3A, TUBB2B, MDFI, DSG2, RBM10, IGF2BP1, CABLES2, TTLL4, MARCKSL1, GTPBP3, MACROH2A2, ELFN1, RCOR2, NINL, GRK6, EFNA2,
FOXP4, PTH1R, TCOF1, RP11-561C5.4, PPP2R1A, KNDC1, PAFAH1B3, BCL9, DNMT3B, ZNF48, LSR, PELP1, VANGL2, GATA5, ARID3A, SCAP, ARHGEF16, PYGO2, CTB-50L17.10, LIN28B, PBX2, PPFIA3, SBF1, DTNB, EXTL3,
AAMP, CAMSAP3, BLMH, LRFN1, ZNRF3, DCAF15, AHCY, MGAT3, LLGL1, ISYNA1, NR2F6, PHF21B, TSPAN18, PKN3, SLC29A4, ZNF467, QPRT, SPTBN2, MTA1, SOX12, DSC2, PCYT1B, CHST10, ARID3B, USH1G,
XAB2, ZNF496, SSC4D, LINGO1, PIAS4, PRRC2B, BRAT1, EHMT2, SHC2, ADD2, KDM2B, GNAS, SAMD1, NCAPH2, UBE2O, DHRS13, GPR27, BAP1, PAGR1, COQ8B, ZNF689, KATNB1, MYO3A, MAD2L2, ILF3,
JPH3, PRKCZ, TOP3B, SSRP1, BAMBI, ZSCAN18, NELFB, PLPPR3, FIGNL2, PALD1, FANCE, ZNF775, SCRIB, TBKBP1, USP11, NUP62, CDC34, ZBBX, TCF3, FBXL19, AKAP8L, IGSF3, CTNNBIP1, KHDRBS1, NFRKB,
WDR6, KCNMB4, MAGED2, ZSCAN2, MAP4K2, ZMYM3, ZNF446, FBL, FBN3, RAC3, EPHB3, PLCG1, SEPTIN3, CHERP, TSC2, SF3A2, PAK4, GTF3C5, STK26, EMID1, FZR1, ZIC3, SINHCAF, FGFR3, CDCA7,
DVL2, OBSL1, AP000344.4, SAFB, APBB1, RPL8, CUL7, JUP, LEF1, DCHS1, TUBB4A, AARS2, NARF, CERS4, HNRNPA1, MDK, EFNA1, SNRNP200, CRB2, AGAP3, TONSL, HMX1, HMGCLL1, CCDC8, SDK2,
WDR18, MAZ, SREBF2, ZNF711, TAB1, ZNF687, ADGRL1, HID1, DEAF1, NUDT10, SALL4, CIB2, SMIM10L2A, POLRMT, TIGD5, ELAVL1, RIMS3, SLIT1, ENTREP2, SULT4A1, CASKIN1, SNRPA, BEND4, PRMT1, GPS1,
TMEM121B, KHSRP, BAG6, GPRASP2, SP6, SCML2, RGS14, AGBL5, TMEM161A, GALNT8, MCM3, C2CD4C, PI4KAP2, DCAF7, TELO2, HS6ST2, WFIKKN1, SGSM3, NLE1, TMEFF1, UPF1, TESMIN, ATXN7L3B, ABCG4, PRSS16,
C1QTNF4, SMARCB1, GREB1, GTF3C1, ANGEL1, LIG1, PHC1, PJA1, POLDIP3, KRABD3, CTPS2, HCFC1, MED12, LMX1B, UNC5A, PDXP, KLHDC8B, STRN4, CACFD1, MPP2, LLGL2, DNM2, GPR63, CELSR3, LRRC4B,
NYNRIN, DNMT3A, CHTF18, BEND5, CCNB1IP1, CDC42BPG, HNRNPL, KIF22, EPHA8, NUP210, SEPTIN6, TPRN, NIPSNAP1, TRABD, GGA2, ARID1A, ZBTB12, MYCN, CHD4, GRID2IP, RTN4R, MARK2, GSE1, RABL6, UNC5C
